# HDAC6

Organism: Homo sapiens
Source: Harmonizome dataset Pathway Commons Protein-Protein Interactions
Set type: interacting protein
Association: protein-protein associations from low-throughput or high-throughput protein-protein interaction data
Measurement: association by data aggregation

histone deacetylase 6. Histones play a critical role in transcriptional regulation, cell cycle progression, and developmental events. Histone acetylation/deacetylation alters chromosome structure and affects transcription factor access to DNA. The protein encoded by this gene belongs to class II of the histone deacetylase/acuc/apha family. It contains an internal duplication of two catalytic domains which appear to function independently of each other. This protein possesses histone deacetylase activity and represses transcription. [provided by RefSeq, Jul 2008] (NCBI Entrez Gene Database, 10013)

Genes (777):
RPLP0, RPS7, RPS10, PRKAA1, RPS12, GOLGB1, ELL2, G3BP1, GFOD1, TBK1, KRT6B, BMP2K, TRIM50, TBKBP1, ATM, RPL22, DST, RAD23B, MED7, VKORC1, RUVBL1, ACACA, COPE, CCT6A, POLR2L,
EIF4A1, RPS6, TNPO1, IPO4, RUVBL2, HNRNPU, MED12, CDC20, SUB1, SYK, DDX3X, MED23, CCT3, DLAT, RABGEF1, XRCC6, MED15, MARK2, TNK1, DSG1, IGF2BP3, RPLP1, MAPK8, BRMS1, STRAP,
CAT, POLR2K, ACTN4, DSP, RPS25, HSPA5, FAM120A, PRPF4, PRKACA, RAD50, ATF3, FASN, RPL17, CFTR, XRN2, HNRNPDL, RUNX2, CEP85, PSMA4, EFTUD2, PTBP1, RPS21, PKP4, TCOF1, EGFR,
RSL1D1, U2SURP, KRT6A, PKN2, NQO2, QARS, MARK4, YWHAQ, FLG2, POLR1C, PABPC1, POLR2J, DDB1, SERPINB12, TPPP, SF3B2, KRT16, TP53BP1, HNRNPF, STK10, STRN3, MMS19, FYN, HSP90AA1, CPEB4,
JDP2, PRPF19, HSD17B4, RPS14, DCD, RPS5, FRYL, MELK, RPS27, BBS10, DDX5, HNRNPA3, PSMD2, USP7, SIK3, LYZ, TUBA8, UTRN, HSPA4, CHD9, YBEY, EIF4G1, NUMA1, DDR1, MED26,
CEP57, GEMIN4, MLF1, PHB1, NR4A1, MED1, CKAP4, TNRC6B, EZR, KPNA2, PSMC1, YBX1, EP300, HACD3, RPS15A, MYC, PSMA2, PPL, RANBP9, NHSL3, PABPC4, PUF60, ETV6, FER, ECPAS,
MVP, KRT17, YWHAZ, FAT1, RANBP2, RPL10, GSK3A, MED21, CAPRIN1, SIKE1, NR3C1, AGRN, POLR2H, ELAVL1, DDX21, TUBB4B, EIF3F, PPIA, KALRN, MAPK3, GSN, PUM1, H1-1, LATS2, DNAJC13,
NSUN2, RPL15, TUBB3, RPS16, EIF3L, MAP3K11, FLII, TUBB4A, EPRS1, RPS11, IGF2BP2, DICER1, AKAP9, BIRC5, TUBGCP2, UBE2I, GAPDH, DLST, KMT5A, RPL7A, KARS1, SNCAIP, XPO1, DNALI1, CLTC,
EEF1G, EGF, BAG2, SQSTM1, EIF4EBP1, KRT19, DHX15, RALGAPA1, STUB1, BCAP31, SF3B3, HNRNPUL2, TUBA1B, HSP90AB1, RALGAPB, ZBTB16, LAMB2, DARS1, HSPA1L, POLR2A, MIIP, NUP62, DYNLL1, MED4, TAB1,
PLEC, UBB, PRDX1, NOP56, SERBP1, CTTN, PTPN14, MED24, GEMIN5, HNRNPL, RPN1, CAMK2G, BCL11B, NAT10, CMSS1, RPS3A, FUBP3, DNAJB8, MAPRE1, PIBF1, HELZ, SF3B4, MAPK1, MYL6, CHLSN,
CEP170B, HNRNPAB, HIF1A, PCM1, SUMO1, HNRNPC, ALDH3A2, ASAH1, NUP153, PRKAB1, SLMAP, TIMM50, RPS9, RPS6KA3, VCP, SNRNP200, HNRNPR, EIF4ENIF1, RPL6, MED28, HNF4A, SMN2, MED27, PSMD13, TUBB2B,
EIF3A, UBA52, EPPK1, RPL5, AP2B1, FGFR1OP2, RUFY3, AURKA, NIPSNAP1, ERBB2, PSMC3, MED19, MAP1B, HNRNPK, TGM3, AMOT, LARP4B, HSP90B1, CAMK2D, POLR2D, PSMC6, ZNF326, DDX31, HSPD1, RPAP2,
TUBB, ZNF205, RPS6KA4, HSPA1B, SFPQ, DNM2, PML, RPS26, PRDX4, PRPF6, EIF3C, AHNAK, PSMD12, DDX1, DDX39B, SNRPD1, GNL3, RBMX, NUP214, ANAPC1, ZMYM3, BAX, STRN, PRP4K, DYNC1LI1,
DHX9, KRT80, MIA3, ARFGEF2, PKM, RARS1, ILF3, DYSF, ACTR1A, HTATSF1, NOC4L, PSMB4, CDK3, LUC7L3, SMC2, CSNK2A2, MED13L, STRIP1, EIF3B, DNAJA1, AHCTF1, RPL27, PDIA4, TRIM27, HCFC1,
IARS1, RPL18, EIF3I, KRT18, KRT8, MED17, TNK2, AIMP2, PELO, RPL36A, DDOST, YWHAE, HNRNPD, CCSER2, RPL35A, PRKAB2, SNRPD2, NUDCD3, RPL19, KRT78, RPL12, MLF2, FBXO22, EIF3G, SPTBN1,
HSPA9, POLR2C, NEK3, ATP2A2, UBE2E1, FUS, NPM1, BDH1, LCOR, RPS2, ALYREF, HSPA6, ATP5F1B, DDX50, CSE1L, LPXN, DIAPH3, SNRPE, UBE2D1, KPNB1, HNRNPA2B1, MED16, SMAD7, RBBP7, NAV2,
KLB, CCT7, RPS29, CCT5, CSNK2A1, SPR, SMC4, KIRREL1, RPL24, GRK2, BAG3, KRT77, HSPA2, ALG13, CNTLN, ZNF281, PSMD4, COPB2, TUBA1C, MAX, KPNA1, OFD1, EXOSC10, ACOX1, RBM39,
TTN, TUBB2A, PFKL, MED13, CACYBP, ERBB3, CAVIN1, RAN, ANP32A, NIP7, NACAD, MED30, TNRC6A, TFG, TAF1, DDX20, MLEC, MSH6, CAMK1D, SPTAN1, NR1H4, RPL37A, RELB, MED31, ADRB2,
UBR5, MTREX, PSMC4, TMED2, CDK19, GRK5, FLNA, DYNC1I2, KIAA0753, GYS1, BIRC6, KIF7, EEF2, RPL18A, GCN1, RPS18, KRT73, RPL27A, FNTA, ANAPC5, NUP50, TMLHE, RPS13, HDAC11, ALB,
THOC2, CCAR1, RPL8, RRBP1, DNAJB6, COL8A1, IPO7, CAV1, NUCLEOLIN, PFKP, RPS20, ILF2, ITGB4, YWHAG, MAPK14, SRSF2, IQCB1, GRWD1, ENO1, UBE2D3, EEF1A1, PRKAG2, UBE2H, LARP1, BCOR,
TCP1, STK3, SRP14, KRT9, MARK3, DSC1, CPSF1, KRT14, ACIN1, FBXO11, LGALS3BP, EWSR1, NASP, FNTB, SURF4, UNK, FLNB, CAD, MATR3, STRN4, HMGB1, CTTNBP2NL, MED11, PPIG, SRRM2,
DYNC1H1, POLR2I, SNTB2, RPS19, PPA1, E2F1, KRT10, RPS3, NAP1L1, MSH2, SYNCRIP, DDX19A, MCM7, MEF2B, ANXA2, PSMA7, TNIK, GPRC5A, KRT4, NR0B2, AURKB, TMED10, SMARCC1, GTF2I, CPAP,
NUAK1, PRKCSH, TRIM28, PSMD3, HRNR, CCNT1, PKN1, CDK8, RPL14, MED18, CEP192, POLR2E, CNTROB, PTK2B, SF3B1, KRT15, SIK2, SRP9, RPN2, SMARCA4, MOB4, NOLC1, MED25, POLDIP2, ACTL6A,
TARDBP, RPL13A, MED6, POLR2B, IKBKE, PSMC2, GAK, PNN, IGF2BP1, PRKDC, AFF4, KIFBP, TUBA4A, CDKN1A, RPL10A, JUP, GLMN, CDC23, KRT5, EEF1D, SRSF3, TUBA1A, DDX52, KTN1, MAP3K12,
KRT1, MED29, CTNNB1, FBL, IQGAP1, DYNC1LI2, RPL31, PIM1, DNAJC10, RPL30, DCTN1, ACOT8, NOP58, CHMP2A, PGK1, SAV1, IDS, RPL4, UBTF, H4C6, KRT2, HSPB1, TANK, GSK3B, XRCC5,
PIGK, SOD1, ABCD3, ATXN3, CALCOCO2, POLR1B, STK4, KDM1A, LIMA1, MYH9, PRKAG1, CYLD, SNRNP40, PCNA, PDHB, NUP210, GBF1, ARG1, CCT4, NOL8, RPS6KA1, POLR2F, COPB1, RPS23, RPS4X,
STAU1, LMNA, KRT13, DDX41, CALR, MDN1, COPA, AP2M1, HES1, POLR2G, RPL23, PTOV1, MARK1, PATJ, AAK1, RECQL5, ZBTB9, SIRT2, HNRNPM, SGPL1, SNRPA1, TPR, HDAC1, MED9, ATP5F1A,
MARS1, EEA1, RNPS1, GPN3, NOP2, RPL11, ZCCHC10, HSPH1, MED10, USP47, HEBP1, POLA2, KRT7, POLR1A, PRKCA, SLC25A10, CCDC138, PSMD11, RPS28, CDC5L, UBC, EIF3D, SACK1B, NEDD8, MED20,
RPS6KA6, RANGAP1, RPS8, CAMKK2, RPSA, UPF1, PSMC5, HNRNPUL1, EIF3E, LARS1, PRKCD, CTTNBP2, USP9X, RPL3, ERBB4, HSPA8, BCL3, AIMP1, TMPO, MAPT, STK33, CEP72, SNRPB2, ANAPC2, SF3A1,
RPS24, PSMD1, PRKAA2, ULK3, PDPK1, ANXA1, MET, MRE11, CCT2, EIF3H, UBD, APOB, RPL13, RACK1, SEC16A, RASSF2, PLAA, HNRNPH1, GANAB, MED8, AP2A1, STIP1, PRPF8, MED22, SNRPD3,
CNTN2, RABEP1, RPL23A, PSMB1, S100A9, ATP13A2, RPL7, NONO, FBP1, SRPK1, GOLGA2, MYBBP1A, KANSL3, HNRNPA1, AZI2, SACK1H, CBFA2T3, PSMA6, PRMT1, S100A8, TMED9, PPP1CC, MED14, SNTB1, NYNRIN,
MYD88, CCNC

Link: http://www.ncbi.nlm.nih.gov/gene/10013
